Gene list: hsa-miR-1200
Species: Homo sapiens
Database: Harmonizome dataset TargetScan Predicted Conserved microRNA Targets
Description: microRNA 1200. microRNAs (miRNAs) are short (20-24 nt) non-coding RNAs that are involved in post-transcriptional regulation of gene expression in multicellular organisms by affecting both the stability and translation of mRNAs. miRNAs are transcribed by RNA polymerase II as part of capped and polyadenylated primary transcripts (pri-miRNAs) that can be either protein-coding or non-coding. The primary transcript is cleaved by the Drosha ribonuclease III enzyme to produce an approximately 70-nt stem-loop precursor miRNA (pre-miRNA), which is further cleaved by the cytoplasmic Dicer ribonuclease to generate the mature miRNA and antisense miRNA star (miRNA*) products. The mature miRNA is incorporated into a RNA-induced silencing complex (RISC), which recognizes target mRNAs through imperfect base pairing with the miRNA and most commonly results in translational inhibition or destabilization of the target mRNA. The RefSeq represents the predicted microRNA stem-loop. [provided by RefSeq, Sep 2009] (NCBI Entrez Gene Database, 100302113)
Link: http://www.targetscan.org/cgi-bin/targetscan/vert_70/targetscan.cgi?mirg=hsa-miR-1200
Set type: microRNA
Association: target gene-microRNA associations predicted using conserved miRNA seed sequences
Measurement: association by computational motif search

Genes (761):
LIMD1, ERCC6L2, CASP6, IKZF2, GEMIN5, LATS2, ANP32A, ZNF264, SLC39A8, CYB5R4, MEOX2, HSPA5, LYSET, ZNF805, HHAT, TOMM40L, CDCA7L, GLT8D1, TRAPPC2, PTK2, SUSD1, FAM53B, IPMK, ATG2B, DOCK11,
NCOA3, NPR3, WASHC4, TMEM154, HOXB2, LYN, BTC, ACTL6A, COL24A1, ZNF397, ABRACL, COCH, IBSP, FBN3, GDPD4, TDRKH, ZNF687, ZFP3, WIPF3, PTCD3, RCE1, ALDH1A2, SLC26A6, COL21A1, RBBP5,
RASGRP3, RP2, ANO3, CEBPG, NDST3, MICOS10, MPHOSPH9, UST, CHFR, CCDC62, EML1, NKAPL, CEP20, NRN1, HDX, DIXDC1, ENTPD1, PCTP, STK4, HOMER2, FEN1, PRLR, ACSL6, ZNF609, NPC1,
RFTN2, ELAPOR2, AGBL4, ABI2, BACH2, TRIM44, UBR3, EPB41L4B, PRR14L, C15orf62, DPP4, KLHL9, PDE4D, PIEZO2, JAKMIP3, ZNF281, SIX1, PATZ1, CREM, CRELD1, SBNO2, BLTP3A, CFAP92, RIMKLB, TGFBR2,
DLX3, WIPF2, APTX, LIN28A, C12orf43, HPGD, EPOR, GALNT6, RBM7, BBX, POMGNT1, MIA2, OTUD3, UBE2L3, CTPS2, SETDB1, GSTCD, ZNF48, PRDM15, BMP2, ERMP1, RCC2, RAB11FIP2, NKAPD1, GATA6,
BMP1, PSTPIP2, SLC14A1, HDLBP, POLE3, ADNP2, DNAJC5G, GFOD2, LRRC8E, L3MBTL4, CORO2A, TMEM121, FBXL3, KALRN, RBM4, PBX2, POLR1D, LOXL4, CACNG3, RBM14-RBM4, PSME3, GTF2H1, GRAMD2B, PELI1, DNMBP,
ERBB3, PDE4B, ADAM8, FIGN, KLC4, PGF, TRNP1, HTR4, PLCH2, CHIC1, STAC2, CIAO2A, SLC27A4, FYCO1, TMEM233, MTCP1, NATD1, BBC3, LAD1, POLR3G, RPUSD4, N4BP2, HNF4G, BRMS1L, SLC68A1,
PUS10, ATP11C, APPBP2, SLCO2A1, TENT4B, WNK3, TMEM41B, GABPB2, PRRT1, ZFHX4, ZNF451, TRPV4, MYT1, ALG9, JOSD1, PPP1R3D, TMEM134, ULK2, GNA12, SLC35G1, NEURL1B, KIF16B, RASSF5, NR1I2, DHX35,
DESI2, CAPN3, FAM81A, LINGO1, IRX2, PPP1R12B, SOX6, RNF31, LPGAT1, RBM41, USP33, MPPED1, ATP8B1, LY6E, PLOD3, UGT3A1, ARHGEF7, DOT1L, LOC100130357, INSR, ZNF146, HOMER1, MBP, FREM1, ARHGEF39,
TMEM64, PAG1, ZIC3, HTT, SIPA1, ACTB, SLC39A13, TRDN, AP4E1, PDZD2, GRIA4, PIP4P2, ESCO1, H2AZ1, C1GALT1, PITPNC1, ENPP4, CTBP2, HTR7, CCP110, SLCO2B1, EZH1, PLPPR5, ILDR1, ADAMTS14,
MGA, SGSM3, PXN, PPM1E, BAZ1A, COMMD8, ZNF646, ARL5A, ZSWIM4, PDP1, H3-3B, ARFGEF1, FIGNL2, SMIM12, RANBP9, SNPH, IRS1, ADAM10, TOM1L2, USP13, IDE, NME9, FBXO11, FAM120C, CCNT2,
CBX2, NRP1, DMXL1, B3GLCT, SHROOM3, RAB15, LGR4, TMX1, FNTB, SRD5A3, RAI14, RAB6A, UNC80, SECISBP2L, ZNF236, TRPM3, CHURC1-FNTB, CCN3, HAPLN4, SLC45A3, FKBP5, NECTIN2, INTS14, TAX1BP3, CDK9,
SHISA9, SPIRE2, IRF2, PALS1, TGIF2, UVRAG, MMP24, RNF4, RMND5A, TMEM263, CUL1, RAB3B, SCN4A, AMMECR1L, YWHAB, ZNF212, TPD52L2, PTPN2, ANXA11, BMP3, MYOG, SGPL1, CTBP1, DMRT3, EPHB3,
NYAP1, STK10, TNRC6A, RGS10, UHRF2, DNAJC27, RASAL1, CNOT8, HIF3A, PCDH17, FBXO33, PPP4R3B, CAND2, TRIM9, SPTSSA, CAPN15, ZBTB9, SRSF10, PNMA8A, PAQR8, ZRANB1, ZNF865, NCOR1, CCNJL, CSNK1G1,
GAS7, RAB20, GCK, TSEN54, ANAPC16, MAP3K3, CNNM2, NAIF1, IGDCC3, FAM13A, LOXL3, SHE, STX3, TMEM164, DCDC2, ACTA1, MAP3K1, YBX2, FGF5, PCBP2, PPT2, RIMKLA, NAA15, NRIP1, PSEN1,
ZBTB41, GABRA5, LDLR, ASXL2, THBS1, HOOK3, EML4, RFWD3, LRRC28, NINJ1, SLAIN2, RBFOX2, PLOD2, SLC2A12, CACUL1, CAMSAP2, PRR12, TOB2, TTBK1, S100Z, AXL, NOCT, ETS1, KDM6A, UBE2W,
POGLUT1, SEC22B, STAMBP, DOCK3, ADCY2, NXPE3, MCFD2, UBASH3B, TLN2, ASAP3, ZSCAN23, MARK1, ITGAL, LGI2, SAR1A, CTSA, RBBP4, ZNF664, PLXNA2, FGF11, UTY, UBN2, CAPRIN1, POLR2F, OTP,
KIF21A, LRRTM1, PCLO, TRIL, ABCC4, TSPAN9, ZNF516, PIP5K1A, RIN3, TTC28, MARVELD1, PPIA, SPATS2, TRERF1, TOM1L1, GATD3, TAOK3, USP45, SULF1, ZBTB7A, SEMA7A, ATPAF1, FHIP2A, SLCO3A1, CEP68,
VGLL3, OLA1, SIX4, KIF3C, SPSB1, NMNAT2, TM9SF4, SND1, CEP350, SLC25A1, SRC, CEP170B, CBX5, PPP1R12A, DEDD2, ZFYVE16, NFAT5, CACNA1I, ZZEF1, HNRNPA3, VAT1, ZNF783, ENTPD7, HLCS, PUS1,
SLC39A9, POLK, PDE3B, PDCD7, ARMC1, IL17RA, RPS6KA6, SYT11, CELF2, BDP1, LOXL2, SPHK2, MREG, TNFSF8, DLL4, IPCEF1, UBE2G1, DHX40, BACE1, PAN3, GPX3, DESI1, FGFR1, MBTD1, IRAG1,
KDELR1, DNMT3B, KBTBD2, PHACTR4, CALM1, GABPA, SHISAL1, CDC25B, LDLRAD4, TEX261, ZNF704, UBE3A, PTPN3, FGFR1OP2, PRKN, CCDC178, CFAP44, ENAH, CLCF1, PAQR4, RGPD3, SLC32A1, TTC33, AHCYL2, IPO9,
BICD2, UCK2, CCDC69, OSBPL11, SYNGAP1, CTLA4, VANGL1, CENPO, EPHA10, HECW2, LYPLA2, VAPA, WWP2, OTULIN, SEMA5B, KLHL6, LPCAT1, KCTD15, ILDR2, DDHD1, MTF2, TRIB3, ARAF, ONECUT2, ZNF286A,
PEAK1, OCLN, ITSN2, CASKIN1, ATP8A1, TMEM248, ZNF286B, CAAP1, SERP1, SRRM4, MAP3K2, KAT7, RNF121, ARRDC4, ABHD12, EZH2, ADAM19, MAPK8IP3, USP46, KSR2, TMEM184B, REEP3, BCL7A, ATF7, SYT3,
KLHL24, ENPP6, EPB41, ITGA5, ARPP19, CACNB2, RAPGEF5, SEMA5A, BAP1, DGKE, CCNL2, CNBP, ARRDC1, SEC14L2, SIM1, KPNA1, QSER1, SLC12A2, ZNF217, SGSM1, CCDC117, CLCN5, KCND2, C2orf68, LSM12,
PDK3, SUSD5, TRIM66, SORT1, TSHZ2, KMT5C, OSBPL8, ETV6, HDAC7, CD93, KLHDC3, MAP3K11, WASF3, SORBS1, HOOK1, ACVR2A, ATXN3, LIMS1, ELMOD2, BTBD7, CUL3, PCGF3, ATP13A3, FAM107B, GTPBP2,
AGFG1, LIN28B, KLF13, HCN4, TNRC6B, DYRK2, CCNY, TNFSF14, CNP, MTDH, KPNA4, CCDC68, ZNF618, HCFC1, P3H1, GGA2, FRMPD4, PPP1R9A, ZBTB39, KLF9, ARHGAP26, KIF1C, PLCXD3, ALDH1L2, PAPOLG,
LPP, PLXNA4, CUX1, MMP14, CSF1, PTGER3, MYRF, FBXO41, LCLAT1, SAMD4B, SLC11A2, STIM1, APAF1, SP1, MASP1, MIER2, PAQR5, WWC2, EIF4EBP2, RPS6KA3, WDR37, EIF1AD, TFDP2, ARID3B, SH2B3,
CPLX1, SAMD12, ANKRD12, USP24, UNC5D, PLEKHB2, PTGS2, RBMS1, GUCD1, MAG, PHIP, TNFRSF1B, FZD3, UNC119B, MOCS1, SLC24A2, MARK2, EPB41L5, VSIG10, SLC4A7, PPM1H, SPCS3, SLC7A6, CDK6, BCL2L2,
SOX12, KLHDC7A, L2HGDH, RAB1B, USP12, ZBTB46, PRTG, KLF3, TENM1, GRIP2, CHST3, TANC2, INO80D, CMTM4, CALN1, MIB1, TRIM67, ZC3H12C, ESRRG, MTF1, DUSP4, ERP44, BCL11B, GSE1, PARVA,
FLVCR1, RNF41, TBC1D15, RBMS2, CREB1, DIO2, RASL10B, COX15, HIPK2, SV2B, PABIR1, TNPO1, MLXIP, VPS41, FOXK1, ZDHHC9, NTN1, THRB, RSBN1, NUCKS1, TNRC6C, DENND11, MTMR3, ATP2B4, AMER1,
FOSB, BEND4, SMPD3, CTDSP2, TMEM127, BMF, MLLT6, NFYA, ADARB1, SYT2, BTBD3
